sensory perception of taste
Mus musculus, Gene Ontology annotations

The series of events required for an organism to receive a gustatory stimulus, convert it to a molecular signal, and recognize and characterize the signal. Gustation involves the direct detection of chemical composition, usually through contact with chemoreceptor cells. This is a neurological process.

Identifier: GO:0050909
Synonyms: gustation; sense of taste; taste; taste perception
Parent terms: is a sensory perception of chemical stimulus
Child terms with annotated genes: detection of chemical stimulus involved in sensory perception of taste (54); sensory perception of bitter taste (53); sensory perception of salty taste (4); sensory perception of sour taste (8); sensory perception of sweet taste (8); sensory perception of umami taste (7)
Aspect: biological process
Evidence codes: IDA direct assay; IEA electronic annotation; IGI genetic interaction; IMP mutant phenotype

Genes annotated directly (11):
- Cd36 (CD36 molecule): involved in, IDA PMID:18162488
- Wnt10b (WNT family member 10B): acts upstream of or within, IMP PMID:17284610
- Calhm3 (calcium homeostasis modulator 3): involved in, IDA PMID:29681531
- Gnb1 (guanine nucleotide binding protein (G protein), beta 1): acts upstream of or within, IDA PMID:10570481
- P2rx2 (purinergic receptor P2X, ligand-gated ion channel, 2): acts upstream of or within, IGI with P2rx3 PMID:16322458
- Lef1 (lymphoid enhancer binding factor 1): acts upstream of or within, IMP PMID:17284610
- Calhm1 (calcium homeostasis modulator 1): involved in, IMP PMID:23467090
- Gnat3 (G protein subunit alpha transducin 3): acts upstream of or within, IDA PMID:10570481; IMP PMID:8657284
- P2rx3 (purinergic receptor P2X, ligand-gated ion channel, 3): acts upstream of or within, IGI with P2rx2 PMID:16322458
- Trpv1 (transient receptor potential cation channel, subfamily V, member 1): acts upstream of or within, IMP PMID:17767493
- Gng13 (guanine nucleotide binding protein (G protein), gamma 13): acts upstream of or within, IDA PMID:10570481 | involved in, IEA

Genes annotated directly: involved in, IEA (35):
- Tas2r105 (taste receptor, type 2, member 105)
- Tas2r122 (taste receptor, type 2, member 122)
- Tas2r123 (taste receptor, type 2, member 123)
- Tas2r108 (taste receptor, type 2, member 108)
- Tas2r134 (taste receptor, type 2, member 134)
- Tas2r125 (taste receptor, type 2, member 125)
- Tas2r143 (taste receptor, type 2, member 143)
- Tas2r129 (taste receptor, type 2, member 129)
- Tas2r109 (taste receptor, type 2, member 109)
- Tas2r104 (taste receptor, type 2, member 104)
- Tas2r119 (taste receptor, type 2, member 119)
- Tas2r106 (taste receptor, type 2, member 106)
- Tas2r120 (taste receptor, type 2, member 120)
- Tas2r144 (taste receptor, type 2, member 144)
- Tas2r103 (taste receptor, type 2, member 103)
- Tas2r136 (taste receptor, type 2, member 136)
- Tas2r130 (taste receptor, type 2, member 130)
- Tas2r135 (taste receptor, type 2, member 135)
- Tas2r116 (taste receptor, type 2, member 116)
- Tas2r124 (taste receptor, type 2, member 124)
- Tas2r115 (taste receptor, type 2, member 115)
- Tas2r140 (taste receptor, type 2, member 140)
- Tas2r107 (taste receptor, type 2, member 107)
- Tas2r131 (taste receptor, type 2, member 131)
- Tas2r121 (taste receptor, type 2, member 121)
- Tas2r110 (taste receptor, type 2, member 110)
- Tas2r139 (taste receptor, type 2, member 139)
- Tas2r114 (taste receptor, type 2, member 114)
- Tas2r118 (taste receptor, type 2, member 118)
- Tas2r117 (taste receptor, type 2, member 117)
- Tas2r138 (taste receptor, type 2, member 138)
- Tas2r113 (taste receptor, type 2, member 113)
- Tas2r102 (taste receptor, type 2, member 102)
- Tas2r137 (taste receptor, type 2, member 137)
- Tas2r126 (taste receptor, type 2, member 126)

Further genes annotated to more specific terms (29):
- Reep2 (receptor accessory protein 2)
- Tas1r1 (taste receptor, type 1, member 1)
- Scnn1b (sodium channel, nonvoltage-gated 1 beta)
- Asic1 (acid-sensing ion channel 1)
- Rtp1 (receptor transporter protein 1)
- Rtp3 (receptor transporter protein 3)
- Lpo (lactoperoxidase)
- Plcb2 (phospholipase C, beta 2)
- Asic2 (acid-sensing ion channel 2)
- Pkd1l3 (polycystic kidney disease 1 like 3)
- Scnn1g (sodium channel, nonvoltage-gated 1 gamma)
- Pip (prolactin induced protein)
- Gnat2 (G protein subunit alpha transducin 2)
- Asic3 (acid-sensing ion channel 3)
- Azgp1 (alpha-2-glycoprotein 1, zinc)
- Rgs21 (regulator of G-protein signalling 21)
- Pkd2l1 (polycystic kidney disease 2-like 1)
- Itpr3 (inositol 1,4,5-triphosphate receptor 3)
- Ca6 (carbonic anhydrase 6)
- Sval2 (seminal vesicle antigen-like 2)
- Rtp4 (receptor transporter protein 4)
- Pigr (polymeric immunoglobulin receptor)
- Gnat1 (G protein subunit alpha transducin 1)
- Ffar4 (free fatty acid receptor 4)
- Tas1r3 (taste receptor, type 1, member 3)
- Tas1r2 (taste receptor, type 1, member 2)
- Rtp2 (receptor transporter protein 2)
- Scnn1a (sodium channel, nonvoltage-gated 1 alpha)
- Tmc4 (transmembrane channel-like gene family 4)
